Organism: Xenopus tropicalis
Source: Alliance of Genome Resources disease annotations
Further genes annotated only to more specific terms: 305
Evidence codes: IEA electronic annotation

Associated genes (40):
- aurka (aurora kinase A): implicated via orthology, IEA based on aurA (Dme)
- aurkb (aurora kinase B): implicated via orthology, IEA based on aurA (Dme)
- cdk5 (cyclin-dependent kinase 5): implicated via orthology, IEA based on CDK5 (Hsa)
- dlg1 (discs, large homolog 1): implicated via orthology, IEA based on dlg1 (Dme)
- dlg2 (discs large homolog 2): implicated via orthology, IEA based on dlg1 (Dme)
- dlg3 (discs, large homolog 3): implicated via orthology, IEA based on dlg1 (Dme)
- dlg4 (discs, large homolog 4): implicated via orthology, IEA based on dlg1 (Dme)
- gpsm1 (G-protein signaling modulator 1): implicated via orthology, IEA based on pins (Dme)
- gpsm2 (G-protein signaling modulator 2): implicated via orthology, IEA based on pins (Dme)
- hes1 (hes family bHLH transcription factor 1): implicated via orthology, IEA based on dpn (Dme)
- hes4 (hes family bHLH transcription factor 4): implicated via orthology, IEA based on dpn (Dme)
- hnrnpl (heterogeneous nuclear ribonucleoprotein L): marker via orthology, IEA based on HNRNPL (Hsa)
- hras (HRas proto-oncogene, GTPase): implicated via orthology, IEA based on Ras85D (Dme)
- insm1 (insulinoma associated 1): implicated via orthology, IEA based on nerfin-1 (Dme)
- insm2 (insulinoma-associated 2): implicated via orthology, IEA based on nerfin-1 (Dme)
- kras (KRAS proto-oncogene, GTPase): implicated via orthology, IEA based on Ras85D (Dme)
- krasl (KRAS proto-oncogene, GTPase like): implicated via orthology, IEA based on Ras85D (Dme)
- l3mbtl1 (L3MBTL1, histone methyl-lysine binding protein): implicated via orthology, IEA based on l(3)mbt (Dme)
- l3mbtl3 (L3MBTL3, histone methyl-lysine binding protein): implicated via orthology, IEA based on l(3)mbt (Dme)
- lats1 (large tumor suppressor kinase 1): implicated via orthology, IEA based on wts (Dme)
- lats2 (large tumor suppressor kinase 2): implicated via orthology, IEA based on wts (Dme)
- llgl1 (LLGL1, scribble cell polarity complex component): implicated via orthology, IEA based on l(2)gl (Dme)
- llgl2 (LLGL2, scribble cell polarity complex component): implicated via orthology, IEA based on l(2)gl (Dme)
- myc (MYC proto-oncogene, bHLH transcription factor): implicated via orthology, IEA based on Myc (Dme)
- notch1 (notch 1 receptor): implicated via orthology, IEA based on N (Dme)
- notch2 (notch 2): implicated via orthology, IEA based on N (Dme)
- notch3 (notch 3): implicated via orthology, IEA based on N (Dme)
- nr2e1 (nuclear receptor subfamily 2 group E member 1): implicated via orthology, IEA based on tll (Dme)
- nras (neuroblastoma RAS viral (v-ras) oncogene homolog): implicated via orthology, IEA based on Ras85D (Dme)
- numb (numb homolog): implicated via orthology, IEA based on numb (Dme)
- numbl (numb homolog-like): implicated via orthology, IEA based on numb (Dme)
- pcdh1 (protocadherin 1): marker via orthology, IEA based on PCDH1 (Hsa)
- prox1 (prospero homeobox 1): implicated via orthology, IEA based on pros (Dme)
- rad21 (RAD21 cohesin complex component): implicated via orthology, IEA based on rad21a (Dre)
- scrib (scribbled planar cell polarity protein): implicated via orthology, IEA based on scrib (Dme)
- tert (telomerase reverse transcriptase): implicated via orthology, IEA based on TERT (Hsa)
- top2a (DNA topoisomerase II alpha): marker via orthology, IEA based on TOP2A (Hsa)
- vps26a (VPS26 retromer complex component A): implicated via orthology, IEA based on Vps26 (Dme)
- vps26b (VPS26 retromer complex component B): implicated via orthology, IEA based on Vps26 (Dme)
- vps35 (VPS35 retromer complex component): implicated via orthology, IEA based on Vps35 (Dme)

Disease: brain cancer
A central nervous system cancer that is characterized by the growth of abnormal cells in the tissues of the brain.
Identifier: DOID:1319
Synonyms: brain cancers; brain neoplasm, adult; cancer of brain; malignant brain tumour; malignant primary brain neoplasm; malignant primary brain tumor
Parent terms: is a central nervous system cancer; is a Brain Neoplasms
Child terms with annotated genes: brain glioma (25); supratentorial cancer (185); atypical teratoid rhabdoid tumor (2); high grade glioma (264); germinoma (41); infratentorial cancer (20)
